# ATP-dependent topological DNA co-entrapment activity

Organism: Caenorhabditis elegans
Source: Gene Ontology annotations
Aspect: molecular function
Evidence codes: IDA direct assay

A DNA binding activity in which a protein complex interacts with at least one DNA duplex to encircle the DNA molecules with a loose fitting ring.

Genes annotated directly (1):
- morc-1 (ATPase morc-1): enables, IDA PMID:31442422

Identifier: GO:0061776
Synonyms: ATP-dependent ring closure activity
Parent terms: is a double-stranded DNA binding
